Set: AHDC1 human tf ARCHS4 coexpression
Species: Homo sapiens
Database: Enrichr library ARCHS4 TFs Coexp
Set type: genes whose expression correlates most with the named gene across public RNA-seq samples
Resource: http://amp.pharm.mssm.edu/archs4

Genes (299):
SLC22A17, EMX2, RGS12, FAAP24, CACNG7, RP11-1212A22.1, CACNB1, DNAJB5, MARK4, SINHCAFP3, DLG4, NCAM1, TNPO2, AGRN, MAST2, NHLH1, ZNF865, PKD1, FAM171A2, VPS37D, PDGFA, KCNJ15, TLE5, CADM3, SDC3,
HEPACAM, CEP164, SYNGAP1, MAFF, B3GAT1, SOX12, CELSR2, MARVELD2, RBFOX3, GPM6A, ARHGEF17, STMN3, RP11-209M4.1, AGAP1, PACS2, CDIPT, ALG1L2, PALM, ATN1, ANK3, PITX1, B4GALNT4, ZNF423, AKT3, RAB12,
CD47, MAPT, HSD17B7, CTB-159G17.3, CNNM2, NLGN2, RGMA, DAB2IP, MAN1A2, TRAK1, RPL37P25, RHBDD3, MAST4, CDK5R2, SSBP3, RP11-324H7.1, SCAF1, MTCL2, RBFOX1, CNIH3, ATP6V1G2, RPL5P12, MPV17L, CHST5, CLIP3,
TTC7B, SKI, PRPS1, KCNJ2, SEZ6L2, NCOR2, FADS3, ARHGAP23, CACNA1A, GAL3ST4, NOG, RP11-325O24.5, GRIK5, CEP170B, PCDHB1, TTC28, SCAMP5, FRRS1L, SLITRK4, PPP1R13L, MAVS, HTATSF1P1, ZMIZ1, CTD-2299E8.1, CEP89,
MAP7D1, SLC2A4, NYAP1, CTXN1, CTBP1, BCDIN3D, PLEKHG5, BRSK2, ZFHX2, MYO18A, DMWD, TRAPPC12, VARS2, RP11-958N24.1, PRR12, BTBD7P1, LMTK3, GPR35, MEF2D, TMEM163, ADGRL1, FBRSL1, GPSM1, MLLT3, FAM219A,
MAPKBP1, IRF2BPL, PPARA, RPS15AP38, SEMA6C, AC006509.7, KMT2B, GABRB1, NFASC, RAB6B, RILPL1, RAB11FIP3, HS3ST1, GALNT8, C2CD4C, AC073055.2, ZNF784, MTA1, CACNA1D, PRRT2, MEGF8, RP11-113I24.1, RPS7P8, SHC2, BCAR1,
MAP6, BTN3A2, HMGN1P14, TSC2, ZNF302, Z97634.3, AC255361.1, CIC, USP27X, RP11-93O17.2, MYO10, ARHGAP33, RP11-354K4.1, NEUROD2, FAM221B, DMPK, RPL13P2, CHRNB2, DCUN1D3, ZIC1, CYP2D8P, CTD-3236F5.1, PRR36, CAMK2B, GPC1,
CLSTN1, SLITRK5, ZNF688, TNRC18, SMIM13, LRRC69, ACRV1, CSNK1E, DNAJC27, TOM1L2, RNF157, MMP23B, PRRG3, NYNRIN, INSYN1, TSHZ1, PRRC2B, ACTR1A, GBP1P1, RNF122, NFIC, NEDD4L, GDI1, COG7, ZNF414,
MSANTD2, SENP2, RP11-43P5.1, RCOR2, WNK2, RPS6KA6, CEACAMP3, PHF2, TSPYL4, ACAP3, RPL26P3, RP11-179A10.2, NRXN2, NTNG1, CACNG2, LCMT2, RNF150, LMOD3, AC008686.1, COX5B, ZDHHC8, BRSK1, ZNF358, SHOX, MORN3,
PIP4K2B, RPSAP48, FOXP4, DISP3, SYNPO, EYA1, MCF2L, EIF3KP1, NABP1, MAPK8IP3, RP3-455H14.1, ATAD3C, SPATA6, FAM3A, FAM27E2, RHOT2, CELF5, GLIS1, BIN1, MICAL3, LRRN2, DPP6, NPM1P40, PTPN23, PGBD4,
WDR90, MLLT1, GMFB, HDAC5, SPEG, RAPH1, SPTBN4, IGSF21, PLCH2, BTBD2, HNRNPA1P54, MTSS2, APC2, CELF4, TM2D1, NFIX, PCNX2, C1orf226, KCNJ3, PIP5K1C, FOXP1, SCN1B, GPR85, NPIPA1, NOTCH3,
SAPCD1, TEX11, PLEKHA3, UBTFL9, RTN2, USP35, SLC60A2P1, CTIF, SLC25A48, PEAK1, ARID3A, GIGYF1, KLLN, RASA4, BMPR1B, FAM131B, THRA, SCN3A, ANO8, PLD5, PPFIA4, MTHFD2P1, LTBP3, TACC2
